Organism: Macaca mulatta
Source: Gene Ontology annotations
Aspect: biological process
Evidence codes: IBA biological aspect of ancestor; IEA electronic annotation

Genes annotated directly (2):
- SLC6A5 (solute carrier family 6 member 5): involved in, IBA; IEA
- GLRB (glycine receptor beta): involved in, IBA

GO term: synaptic transmission, glycinergic
The vesicular release of glycine from a presynapse, across a chemical synapse, the subsequent activation of glycine receptors at the postsynapse of a target cell (neuron, muscle, or secretory cell) and the effects of this activation on the postsynaptic membrane potential and ionic composition of the postsynaptic cytosol. This process encompasses both spontaneous and evoked release of neurotransmitter and all parts of synaptic vesicle exocytosis. Evoked transmission starts with the arrival of an action potential at the presynapse.
Identifier: GO:0060012
Synonyms: glycinergic synaptic transmission
Parent terms: is a chemical synaptic transmission
